Organism: Homo sapiens
Source: miEAA, miRTarBase mature

microRNAs (1):
hsa-miR-16-5p

microRNA set: ADORA2A
